Relations of Homo sapiens RGS20 in MSigDB transcription factor motif sets, through Pathway Commons

RGS20 has its expression controlled by FOXO4; SP1.